nucleocytoplasmic transport (GO:0006913)
Mus musculus, miEAA, GO Annotations indirect mature

microRNAs (137):
mmu-miR-3473c mmu-miR-1894-5p mmu-miR-5125 mmu-miR-451a mmu-miR-1191a mmu-miR-3473b mmu-miR-30e-5p mmu-miR-467f mmu-miR-501-5p mmu-miR-30b-5p mmu-miR-3087-3p mmu-miR-5127 mmu-miR-150-5p mmu-miR-546 mmu-miR-665-3p mmu-miR-674-5p mmu-miR-181a-5p mmu-miR-1194 mmu-miR-295-3p mmu-miR-30c-5p mmu-miR-344e-3p mmu-let-7c-5p mmu-miR-495-3p mmu-miR-369-3p mmu-miR-5114
mmu-miR-101a-3p mmu-miR-19b-3p mmu-miR-297a-5p mmu-miR-541-5p mmu-miR-713 mmu-miR-17-5p mmu-miR-122-5p mmu-miR-3473d mmu-miR-98-5p mmu-miR-1964-5p mmu-miR-1929-5p mmu-miR-3084-3p mmu-miR-668-3p mmu-miR-5133 mmu-miR-329-3p mmu-miR-3110-5p mmu-miR-3082-5p mmu-miR-7a-5p mmu-let-7b-5p mmu-miR-384-5p mmu-miR-24-3p mmu-miR-3473a mmu-miR-466l-3p mmu-miR-15a-5p mmu-miR-136-5p
mmu-miR-30d-5p mmu-miR-5135 mmu-miR-221-3p mmu-miR-129-1-3p mmu-miR-362-3p mmu-miR-1192 mmu-miR-374b-5p mmu-miR-671-5p mmu-miR-876-5p mmu-let-7f-5p mmu-miR-190a-5p mmu-miR-185-5p mmu-miR-1928 mmu-miR-3064-5p mmu-miR-3961 mmu-miR-135b-5p mmu-miR-466q mmu-miR-804 mmu-miR-335-3p mmu-miR-743b-5p mmu-let-7d-5p mmu-miR-1896 mmu-miR-290a-5p mmu-miR-340-5p mmu-miR-7b-5p
mmu-miR-706 mmu-miR-128-3p mmu-miR-294-3p mmu-miR-222-3p mmu-miR-302a-3p mmu-miR-363-5p mmu-miR-669c-3p mmu-miR-344d-3p mmu-miR-3106-5p mmu-miR-717 mmu-miR-3105-5p mmu-miR-324-3p mmu-miR-9-5p mmu-miR-760-5p mmu-miR-3060-3p mmu-miR-129-2-3p mmu-miR-30a-5p mmu-miR-302d-3p mmu-miR-26a-5p mmu-miR-876-3p mmu-miR-741-3p mmu-miR-1981-5p mmu-miR-882 mmu-miR-129-5p mmu-miR-3964
mmu-miR-302b-3p mmu-miR-3475-3p mmu-miR-3097-3p mmu-miR-105 mmu-miR-3085-3p mmu-miR-466i-3p mmu-miR-376c-3p mmu-miR-1961 mmu-miR-1971 mmu-miR-135a-5p mmu-miR-466f-3p mmu-miR-762 mmu-miR-1199-5p mmu-miR-712-5p mmu-miR-27a-3p mmu-miR-590-3p mmu-miR-410-3p mmu-miR-27b-3p mmu-miR-3089-5p mmu-miR-292a-5p mmu-miR-140-5p mmu-miR-301b-3p mmu-miR-291a-3p mmu-miR-1195 mmu-miR-3470a
mmu-let-7a-5p mmu-miR-382-5p mmu-miR-34b-5p mmu-miR-124-3p mmu-let-7i-5p mmu-miR-582-5p mmu-miR-3470b mmu-let-7g-5p mmu-miR-511-3p mmu-let-7e-5p mmu-miR-5110 mmu-miR-139-5p
